Organism: Homo sapiens
Source: Enrichr library Rummagene signatures
Set type: gene sets mined from supplementary tables of open-access papers
Resource: https://rummagene.com/

Labelled down (1183):
BTRC, LMNTD1, ABCC1, XKR6, ARID2, CACNA2D1, SERTAD2, MAP7, BTBD9, FBXL2, RIN3, DIAPH3, MYO10, FYN, ST6GALNAC3, TGOLN2, LRRC8A, RAPH1, FBRS, IL13RA1, PXK, MTCL1, XYLT1, LDLRAD3, ZNF532,
CMTM7, BCL2L1, TAF4B, SH3RF2, KCNS3, PPOX, PTPRJ, PNISR, RND1, EFCAB14, CREB1, NLK, MGLL, WASF2, RERE, METRNL, KIF1B, MPZL1, LBH, VEGFC, KIAA1671, LAMP3, EXOC6B, TPP2, PEAK1,
GLIPR2, DUSP28, ZDHHC14, AHCY, EIF2AK3, LAMC1, SLC39A11, ENAH, PKM, DUSP6, CLIP1, STARD8, ITGA4, FAM114A1, MECR, MXRA7, GRK5, MAP3K9, MSRB2, OTUD5, SUV39H2, PCDHGB2, WBP11, STX12, REV3L,
ARHGEF37, MCC, MEIS1, ECE1, SAMD4A, NFAT5, FYCO1, ZFYVE9, DAB2, PINK1, RIOX2, ASAP1, GCNT2, JUP, ZDHHC13, RELL1, GULP1, MYO1C, EHD4, SLC7A6, PDE7A, SIMC1, ETS2, ADGRL2, PAPPA,
CCDC80, CADM1, RAB11FIP5, IGF2BP2, FAT4, GNB5, SLC2A8, UQCC1, ZNF703, SMAD6, RGL1, PIP4K2A, PXDC1, NCK1, RBPJ, DGKA, PRPSAP2, KLHL36, TMEM63C, TLR1, SPATA6L, MOXD1, PDE4D, NECTIN1, SLC2A1,
ATP1B1, NUAK1, LHFPL6, COQ10B, FBLN1, GOLGA7, DAP, SLC31A1, NR2F2, CDR2, ARHGEF3, PIGX, STT3B, PPM1H, MARK3, ARFGEF1, UBL3, KMT2E, MMP16, MOB3A, RBMS3, JUND, SEMA3A, LONRF1, FAM20B,
CDH2, COL14A1, PPFIBP1, USP47, ZBTB7B, PCDHGA3, KCMF1, SEL1L3, TNS1, TACC1, RUVBL1, IFNGR2, WIZ, LRIG1, RPAIN, SOCS5, GARRE1, PHACTR4, HECW2, CRPPA, TBC1D22B, PKIG, LDB2, PDLIM4, LPAR3,
STC2, TENM3, PTGFRN, SYNE1, GLIS3, WASL, SATB1, BMERB1, PRSS21, MATN2, ST3GAL2, CCDC50, CCBE1, PRICKLE1, KCTD16, ENTREP1, ATP1B3, NCEH1, DMTN, HOMER1, ANO10, MTHFD1L, PDLIM7, SEC24D, PPM1M,
CTIF, RAB24, MFGE8, MPDU1, APLP2, SEMA7A, NUP214, CALB2, CCN1, TMEM165, TRAM2, HHIP, NGF, ROBO2, ARSJ, ST7, PLCXD2, PJA2, WIPI1, CTNND1, MN1, RTL3, PC, ELOVL2, WNT5A,
EVA1A, MAP3K8, DOP1B, FRMD4A, ERGIC1, KHNYN, PCNX4, IL6ST, FZD9, MED28, TMEM150C, TM2D2, MEX3C, ASAP2, TLE1, NALF1, CDC42SE2, SGMS1, SYNJ2, KLF12, BCL9L, ATL1, TNS3, PLCB4, CNTN5,
BOK, PDLIM2, PCNX2, CLPTM1L, UBASH3B, TBX2, DGKG, IL4R, SLCO2A1, KCNK2, MVB12B, BMP1, GALNT18, SETBP1, KCNN3, SERGEF, FNDC3B, CNGA3, ARFGAP1, PTCH1, BRAF, KCTD9, ANKS1B, VMP1, HIPK3,
GXYLT2, COG6, FBXL17, BCOR, TTLL11, CALD1, GRIK2, PIEZO2, PDE10A, PHTF2, WARS1, MICAL2, RNF145, KLHL5, DOCK4, SLC11A2, MED29, CD109, CCNT2, GBE1, SORCS2, TICAM1, NEK6, SEC61A1, TGFBR2,
CDK6, GNG2, TANC2, CD99L2, IGFBP4, SDK1, NFATC3, PLCE1, PSEN1, DDAH1, OTULINL, CLEC16A, CCNO, PTPRM, ESYT2, SERPINE1, POMGNT1, MAN1A2, ARID1A, SEPTIN11, PSKH1, HTR7, ATP8B1, MITF, ZER1,
PLAG1, S100A11, TOR1AIP1, PRKAG2, VEZT, SSH1, EEFSEC, PID1, PLEKHA8, TNFAIP8, SH3PXD2B, LPCAT1, DPY19L3, LAMA2, SIPA1L2, FKBP11, MLXIP, ANGPTL2, ZC3H12C, SMIM14, TTLL7, PABPC3, SHTN1, EFHC1, CAV2,
PGAP1, CDKL1, DOCK1, PDGFRL, BRMS1L, TRIM38, GARS1, PRDM2, R3HDM2, NBAS, FLOT1, ABHD2, DYM, EPG5, HMOX2, PDE5A, TXNL4A, HS2ST1, DIP2C, ADAM9, ATP13A3, KBTBD2, FBXO21, MCL1, TMEM223,
CEMIP, EFNA5, PLEKHG3, TUFT1, SYTL2, GNPTAB, VWA8, HMCN1, TAB3, TTC17, SULF1, LIMS2, LRRC8C, PTGES3L, FZD6, AKAP13, PKDCC, ARRDC3, ANKS6, ARTN, RABGAP1, ARCN1, DYRK2, VPS13B, PCDHGB1,
ABCA13, DR1, ATOH8, PTPRG, RAP1B, AFF3, CAMK2D, BLVRA, TGFB1, PHACTR2, PGRMC2, FNBP1L, CRMP1, FAT3, MKLN1, PGAM4, CKAP4, PCLO, GUCY1A2, CHPT1, C1QTNF1, LAMB1, DUSP5, PEDS1, PCDHGA1,
SPARC, SORL1, TECPR1, GIPR, JCAD, FBXL5, SNAP23, ITGBL1, TNFSF12, IFFO2, SEMA5A, CITED2, FGFBP3, DNM2, IQSEC2, CCDC186, FBN1, AFAP1L2, PIK3CA, VANGL1, ITPRID2, COG7, TMC7, PDLIM1, CSGALNACT1,
ITGB1, NUCB2, NDNF, TMEM8B, VTI1B, PPM1B, NME4, NOTCH2, ARHGAP1, SCAF1, ITGA11, RAB13, BTBD3, UBALD2, APBB2, PARD3B, BTBD10, NRG1, FN1, PTK2, KAT6A, RECK, SUFU, TRAK1, SSH2,
ARNT2, LTBP1, XXYLT1, CANT1, AHI1, SPRY1, B4GALT1, SIAH2, TNFRSF10D, ZNF641, NDST1, RAPGEF5, P4HA2, LUZP2, GNAS, SUSD6, CPQ, CD83, ZYG11B, MEF2A, SH3RF3, EML2, ANTXR1, SCP2, TBC1D2B,
STK38, CCNG2, KMT5B, OSBPL6, AFAP1, TM4SF1, SAMD12, LRRC7, PABPC1, ZNF609, WWTR1, NECAP1, STK39, CBL, PCDHGA9, VASN, CALM2, AVL9, NT5DC3, ST3GAL3, CPNE4, GLT8D2, APOLD1, DBT, TRIM56,
SIM2, TGFBI, NCAM2, ZNF605, SLC9A1, TCF7L2, FBXW8, COL3A1, EDIL3, ACTN1, PTPRK, GUCD1, ANK2, POU2F2, TMEM171, SNX27, YAE1, TSPAN5, TXNDC5, DCAF5, FBN2, PKD1, BTD, ADGRL3, DSE,
PTRH1, PHKA2, NT5C2, MAMLD1, DYNC1LI2, MB21D2, DAPK2, CAMK1D, SNX29P2, UTRN, HPS6, PLCB1, ARF4, NXN, SLC30A9, PKD2, PAQR5, MCEE, MTURN, GOLGA4, FBLN7, GPR137C, PCTP, S100A10, COL1A1,
GTF2E1, TAB2, CCSER2, GALNT1, ARHGAP26, IRAG1, DENND2B, BZW2, RABAC1, SOS1, RPS6KA5, MSN, ZFP91, PCDHGB7, BDNF, SEL1L, IKZF2, BLTP3A, CDK13, NAV1, IER3, MSI2, MEAK7, MAP2K3, DENND2A,
ANK1, ATP8A2, PSPH, EIF4E3, ITPK1, CARM1, FTO, SLC4A4, TET3, VPS13D, LHX9, MAPKAPK2, SKIL, AHCYL1, NPHP3, ADAMTS3, GOLGB1, CD55, GSN, NTN1, PRRX2, CYB5R3, TPD52L1, RAPGEF1, RAB27B,
SGCD, RUNX1T1, SLC17A5, FGFR1, KDM4B, USP46, KLF13, BMAL2, PRKCA, CDKN2A, SLMAP, FHL2, CLCN5, SYNPO2, RSRP1, ZNF704, TNC, PHLDB2, RASGRP1, SLC25A43, HRH1, CPEB2, OPA3, NMT2, ZMIZ1,
MED12L, EFNB2, TEX2, HOXC8, MAP3K7, FBXL7, RAPGEF2, BHLHE41, MAP2K4, UST, DHRS3, PHF2, GPR137, WDPCP, COBLL1, LNX2, MYLK2, IGF2R, NEDD9, SNTA1, PDGFC, IL17RD, MAP1B, TAOK1, TSPAN3,
HLCS, PPARA, SNX24, JAGN1, LCOR, FNTA, TMEM44, FIP1L1, TCOF1, ABHD12, GPR162, HES1, MOAP1, ASXL1, GLIS2, NRXN3, MAPK8, IVD, ATRNL1, EVI5, INPP5A, NME7, DAAM2, TMEM182, UQCC6,
ANKRD11, HERC6, DZIP1, SIK2, TMEM245, PLEKHA8P1, WLS, DIXDC1, ETV4, PLXNA4, ARHGEF7, TRPC4, AMMECR1, GALNT16, FRRS1, AJUBA, GRHL1, SLC9A8, TPCN1, MAP4K3, KMT5A, PPFIA1, ELP1, F2RL1, THSD4,
CBFA2T2, RALA, SEPTIN8, FJX1, SGIP1, SH2D4A, RNF180, ZNF462, PSEN2, CDH11, RNF144A, WWC2, LITAF, ANG, SEMA4F, CTNNBIP1, NEGR1, ZNF608, NPAS2, TTC28, UNC5C, MTMR10, RAPGEF4, ROBO1, SOX9,
INPP5F, GATAD2A, MEGF10, KIAA1328, PSME4, CMAS, CHID1, ABLIM1, ASCC3, UBE2F, COL8A1, RDH11, HMGA2, BGN, PDIA5, ARHGAP44, CLIP2, VAC14, XPO6, TTLL4, ERRFI1, SND1, IL6R, PREX1, JDP2,
ZFPM2, ISM1, AKT3, SPTBN1, ARHGAP18, B3GNT5, SAR1A, RIC1, LNX1, NCOA2, PTMS, RAP1BL, KMT5C, PDLIM3, ZSWIM4, YAF2, FASTKD4, GNAQ, SVIL, CAMK4, CUX1, LEPROTL1, SVEP1, CEBPD, EVL,
ARID1B, PXDN, TSC22D3, CDC42EP2, DOCK7, CHCHD6, DENND3, MAFG, CXCL12, CHRM3, ZNF710, ISG20L2, RNLS, BCL10, COL4A2, DDX19A, DGKI, RHBDD2, CDHR3, TIMP1, KRT80, DUSP16, KIF13A, PBX1, NHS,
SLC22A5, IFNAR1, S100A13, ARL6IP5, ZNF365, CLSTN2, SERPINH1, APP, SYNPO, CREB3, MYO1D, ANKRD28, IDH3A, TMTC1, NAA11, DENND5B, PCDHGA4, NRP2, LARP1B, NARF, DRP2, HEG1, SLC2A13, KMT2C, P3H2,
ODR4, CRTAP, N4BP2L1, MET, STAC, MICU3, DCAF7, ENPEP, ETV1, WSB2, ENOX2, ERCC1, TRAPPC9, PKNOX2, RYK, CACNB4, ZDHHC7, EHD1, APBB3, TESK2, TRMT9B, MIER2, SNX29, STK40, SACS,
NLN, BMPR1B, SLC20A2, USP31, BTG1, KIAA1217, PLCXD3, SSUH2, CSMD1, COL4A1, RAPGEF6, VSTM2L, ETFA, IL17RA, MSRB3, SLAIN2, SLC1A7, TTC7A, SF3B2, ABCG2, AHR, PITPNA, MCFD2, MYO5B, ARSG,
BLCAP, FERMT2, CERS5, PRKG1, DCBLD2, SRGAP3, SMARCD3, MICALL1, PLXNA2, STEAP1B, TMEM87B, PAN3, RAB9A, MFHAS1, DLG1, CAMTA1, ADD3, UBXN11, TCF4, TNFRSF10C, AK5, SDF4, PAPSS2, PIGN, SRC,
GALNT2, LSAMP, TIAM1, SRCAP, UGCG, UBE2E2, TET2, GAS6, PCDH7, BCAS3, TFEB, SH3BGRL2, PGAM1, YPEL5, ZFP64, TNFSF12-TNFSF13, RHNO1, ACOT8, ORMDL2, B4GALT3, MAPK14, SLC35G1, FKBP14, GSK3B, PCDHGA6,
NAALADL2, SPRED2, DNAH2, PLAUR, PHF21A, NCOR2, SMAD3, RHOBTB3, DOT1L, SETD3, TNFRSF10B, SGTB, NFIB, PARP1, COL13A1, PEDS1-UBE2V1, TNRC6C, KLF7, ARHGEF10L, LDLRAD4, FOXN3, HDLBP, PPTC7, GDI2, GALNT7,
TECPR2, MFAP3, MAPK1, NREP, MAST4, RPS6KA2, RBPMS, SLC41A2, IGFBP3, SH3BP4, RUNX1, MANBA, PDE8A, ELOVL7, PDP1, KRIT1, GRB2, TGFB2, GPR176, SLC38A2, PLAU, PPP1R15A, PCDHGC3, ARSB, DISC1,
EPHA4, EPS8, CDKN2B, HGSNAT, CASP2, RASGRP3, AFDN, VMA21, PLEKHA4, DAB2IP, SECISBP2, COLEC12, NUAK2, SLC8A1, NAV2, TPST1, PKP4, EGR2, VPS41, FAM107B, KIRREL3, TGFBR3, ST3GAL1, MECOM, USP10,
USP22, TM9SF4, CD101, INKA2, FNDC3A, LAMA4, PAG1, NEO1, RASL11A, ARID5B, UBAC2, PLEKHO1, VOPP1, YIPF3, SMAD2, FZD4, CPNE8, MED13, PTPRB, MBD5, RNF185, CORO2B, MDC1, YIPF2, SHARPIN,
PLAAT3, HS3ST1, TMEM45A, EPB41, DHRS7, SORBS2, ADCY9, PLCL2, BNIP3L, NFIC, FAM89A, COL22A1, TXN2, SETD5, SLC37A3, ISOC2, AGTR1, PDLIM5, FAM13A, BSDC1, TMEM184B, CD44, SGCE, CHIC2, ESYT1,
TNFRSF10A, TOX4, MAZ, SMCO4, USP53, PDZD2, SELENOS, SCMH1, NCK2, ARHGEF18, PPP1R13B, OSGIN2, CYP4X1, EXT1, PPP1R3B, RASD2, LAYN, FRMD5, STEAP1, SH3PXD2A, PTHLH, ZBTB22, HINT3, NCOA6, ATG4D,
LEF1, CDH13, E2F7, GABBR1, SLC39A8, MSTO1, SLC25A22, DNAJC21, RSPRY1, IFT46, RGS6, ITGB5, LAMA3, RRAS, LMOD1, TMEM248, CCDC149, ARHGAP31, ATP1A1, FSCN1, MTCL2, KCTD11, XPNPEP1, ZKSCAN1, POLR3GL,
PDZRN3, AGO4, SNX15, PLK3, CDK14, SUMF1, ITGA1, DNAJC16, TBC1D1, ISOC1, CDK12, BACH1, CDK17, MAN1A1, TMEM156, MRPS24, SLC38A1, PROSER2, IPPK, SSPN, FOXO1, NCOA1, FGF2, SEMA3D, TSPAN18,
ADAMTS12, CCDC6, TNIK, CHFR, RCN1, DMD, SPTLC1, CAMKMT, TP53I11, BMPER, ENPP1, GHR, JADE1, IER5, SHROOM3, ADAM19, FAM234B, NFKBIZ, DSEL, NALCN, SS18L1, SPIDR, PALLD, UBE3B, RNF144B,
HDGFL3, BAZ2A, NIPAL2, DESI1, USP9X, LARGE1, KLHL29, PGM2L1

Gene list: PMC6689091-41467 2019 11510 MOESM8 ESM.xlsx-Sig Down Hs578T - NFkB-Ensembl ID
Study: PMC6689091
